Gene set: prdx4
Species: Homo sapiens
Database: Harmonizome dataset GeneRIF Biological Term Annotations
Description: peroxiredoxin 4. The protein encoded by this gene is an antioxidant enzyme and belongs to the peroxiredoxin family. The protein is localized to the cytoplasm. Peroxidases of the peroxiredoxin family reduce hydrogen peroxide and alkyl hydroperoxides to water and alcohol with the use of reducing equivalents derived from thiol-containing donor molecules. This protein has been found to play a regulatory role in the activation of the transcription factor NF-kappaB. [provided by RefSeq, Jul 2008] (NCBI Entrez Gene Database, 10549)
Set type: biological term
Association: gene-biological term associations from literature-supported statements describing functions of genes
Measurement: association by literature curation

Genes (6):
- PRDX4 (peroxiredoxin 4)
- TBXA2R (thromboxane A2 receptor)
- P4HA2 (prolyl 4-hydroxylase subunit alpha 2)
- PRDX3 (peroxiredoxin 3)
- PRDX1 (peroxiredoxin 1)
- CSF3 (colony stimulating factor 3)
